GO term: alpha-(1->6)-fucosyltransferase activity
Species: Canis lupus familiaris
Database: Gene Ontology annotations
Description: Catalysis of the transfer of an L-fucosyl group from GDP-beta-L-fucose to an acceptor molecule to form an alpha-(1->6) linkage.
Identifier: GO:0046921
Synonyms: alpha(1,6)-fucosyltransferase activity; alpha-(1,6)-fucosyltransferase activity; alpha-1,6-fucosyltransferase activity
Parent terms: is a fucosyltransferase activity
Child terms with annotated genes: glycoprotein 6-alpha-L-fucosyltransferase activity (1)
Aspect: molecular function
Evidence codes: IBA biological aspect of ancestor; IEA electronic annotation

Genes annotated directly (1):
- FUT8 (fucosyltransferase 8): enables, IBA; IEA
